# chiasma assembly

Organism: Sus scrofa
Source: Gene Ontology annotations
Aspect: biological process
Evidence codes: IBA biological aspect of ancestor

The cell cycle process in which a connection between chromatids assembles, indicating where an exchange of homologous segments has taken place by the crossing-over of non-sister chromatids.

Genes annotated directly (1):
- SYCP1 (synaptonemal complex protein 1): involved in, IBA

Identifier: GO:0051026
Parent terms: is a cellular component assembly; is a meiotic cell cycle process; part of homologous chromosome pairing at meiosis; part of reciprocal meiotic recombination
